Microcephalic osteodysplastic primordial dwarfism type II
Homo sapiens, Orphanet rare diseases and associated genes

A rare bone disease and a form of microcephalic primordial dwarfism characterized by severe pre- and postnatal growth retardation, with marked microcephaly in proportion to body size, skeletal dysplasia, abnormal dentition, insulin resistance, and increased risk for cerebrovascular disease.

Identifier: ORPHA:2637
Parent terms: is a Microcephalic primordial dwarfism; is a Slender bone dysplasia; is a Syndromic obesity; is a Rare disorder with a moyamoya angiopathy

Associated genes (1):
- PCNT (pericentrin): disease-causing germline mutation(s) (loss of function), PMID:18174396
